LRRC18 (Homo sapiens): relations recorded in curated interaction databases

LRRC18 interacts with FRS3 (IntAct/BioGRID) [PMID 32296183]; KCTD17 (IntAct/BioGRID/HPRD) [PMID 16189514]; MEOX2 (BioGRID) [PMID 32296183]; P4HB (IntAct/BioGRID) [PMID 30021884]; PRKN (BioGRID) [PMID 35256949]; SUGT1 (IntAct) [PMID 25036637]; ZBTB24 (IntAct/BioGRID) [PMID 32296183].